GO term: transferase activity, transferring one-carbon groups
Species: Xenopus tropicalis
Database: Gene Ontology annotations
Description: Catalysis of the transfer of a one-carbon group from one compound (donor) to another (acceptor).
Identifier: GO:0016741
Parent terms: is a transferase activity
Child terms with annotated genes: methyltransferase activity (228); amidinotransferase activity (1); hydroxymethyl-, formyl- and related transferase activity (10); carboxyl- or carbamoyltransferase activity (2)
Aspect: molecular function
Evidence codes: IEA electronic annotation

Genes annotated directly (1):
- tyms (thymidylate synthetase): enables, IEA

Further genes annotated to more specific terms (240):
alkbh8, amt, antkmt, as3mt, as3mt.2, ash1l, asmt, asmtl, atic, atpsckmt, bcdin3d, bhmt, bud23, cad, camkmt, carm1, carm1l, carnmt1, cmtr1, cmtr2, cnnm3, comt, comt.2, coq3, coq5,
cskmt, dcph1, dimt1, dmgdh, dnmt1, dnmt3a, dnmt3al, dot1l, dph5, eef1akmt1, eef1akmt2, eef1akmt3, eef1akmt4, eef2kmt, ehmt1, ehmt2, emg1, etfbkmt, ezh1, ezh2, fbl, fdxacb1, ftcd, ftsj1, ftsj3,
gamt, gart, gatm, gnmt, gxylt1, hemk1, hemk2, henmt1, hnmt, icmt, inmt, kmt2a, kmt2b, kmt2c, kmt2d, kmt5a, kmt5b, kmt5c, lcmt1, lcmt2, LOC100127826, LOC100135405, LOC100145493, LOC100485096, LOC100485680,
LOC100485824, LOC100485981, LOC100491049, LOC100491215, LOC100491286, LOC100491384, LOC100491548, LOC100491890, LOC100492062, LOC100492223, LOC100492724, LOC100492889, LOC100493051, LOC100493148, LOC100496633, LOC100496871, LOC100497003, LOC100497161, LOC100497323, LOC100497639, LOC100497944, LOC100498399, LOC100498610, LOC101731924, LOC101733847,
LOC101734878, LOC101735031, LOC108645503, LOC108645664, LOC108645666, LOC116406437, LOC116407067, LOC116408583, LOC116412074, mepce, mett, mettl1, mettl1-B, mettl13, mettl14, mettl15, mettl16, mettl17, mettl18, mettl21a, mettl21c, mettl21e, mettl22, mettl23, mettl25b,
mettl2a, mettl3, mettl4, mettl5, mettl6, mettl9, MGC147226, MGC75760, MGC88898, mgmt, mrm2, mrm3, mtfmt, mtr, ndufaf5, ndufaf7, nnmt, nop2, nsd1, nsd2, nsd3, nsun2, nsun3, nsun4, nsun5,
nsun6, nsun7, ntmt1, ntmt2, onecut2, otc, pcif1, pcmt1, pcmtd1, pcmtd2, pemt, pmt, pnmt, pnmt.2, pnmtl, prdm2, prdm6, prmt1, prmt2, prmt3, prmt5, prmt6, prmt7, prmt8, prmt9,
rnmt, rrp8, samtor, sardh, setd1a, setd1b, setd2, setd3, setd4, setd6, setd7, setdb1, setdb2, setmar, shmt1, shmt2, slitrk6, smyd1, smyd2, smyd3, smyd5, suv39h1, suv39h2, tarbp1, tfb1m,
tfb2m, tgs1, thumpd2, thumpd3, tmt1a, tmt1a.2, tomt, tpmt, trdmt1, trmo, trmt1, trmt10a, trmt10b, trmt10c, trmt11, trmt13, trmt1l, trmt2a, trmt2b, trmt44, trmt5, trmt61a, trmt61b, trmt9b, trmt9bl,
tyw2, vcpkmt, XB5771954, XB5811292, XB5814630, XB5821669, XB5846576, XB5846730, XB5873751, XB5885669, XB5913776, XB5945007, XB5997770, zbtb16, zcchc4
